Set: mutant
Species: Homo sapiens
Database: Harmonizome dataset GeneRIF Biological Term Annotations
Set type: biological term
Association: gene-biological term associations from literature-supported statements describing functions of genes
Measurement: association by literature curation

Genes (1513):
JAK1, LHCGR, SLC11A2, CYP2D6, DACH1, RPA2, STAT5A, FGF3, TMPRSS3, GLTP, MAPT, MMP9, CDKN1A, IRF3, CA1, S100A7, IGFBP3, SLC19A1, SERPINI1, ARL4D, SFRP1, MAD2L1, C3, AMY1A, THRB,
RAD50, CLNS1A, PMP22, CTSB, PRMT1, ASXL1, PTPRT, ZAP70, TSC2, ABCB1, SMPD1, PITPNM1, MATN3, PAH, CDC34, COMT, ABCC8, HMOX2, TARDBP, TFRC, LORICRIN, ARHGEF2, PIK3CD, ALB, ACO1,
MED1, FLT3, PNP, ELN, IL2RG, GBA1, TGM1, UMOD, SERPINB5, SGCA, PNPLA1, RLN3, MAPK1, GIPR, HESX1, RNU1-4, AS3MT, LGALS8, AVPR1A, MIR146A, MLXIPL, MESD, PSMB11, GNA12, FAAH,
MSX1, PKLR, PMEL, MIR25, CAV3, CD151, GNAQ, FGFR3, LIPH, CCR7, MYD88, VEGFA, ZFYVE9, DPP4, TRAF6, BCYRN1, TNFRSF1A, SLBP, OGT, APTX, TXNIP, RELB, SOD1, RPGR, RDX,
WNT4, SQSTM1, RCAN1, PIK3R2, AKAP13, GDI1, PSME3, MKKS, IFT57, MMP1, PSMB4, DKK1, PRKCD, CAMK2N2, CCS, MLC1, GLI3, CALR, SLC4A1, NFATC2, S100A13, RBP1, TIA1, CXCL12, CDKN2A,
PQBP1, CTSL, GJC3, ORC6, CYCS, RPS19, CD4, FANCA, FHIT, RHEB, HAP1, DMTN, APP, SLC6A3, PLP1, FYN, HPRT1, NDUFA1, UBD, GABRA1, LRRK2, DGKE, GNAI2, CA9, PROM1,
AHSP, CPE, MRTFA, BMPR2, SRR, RAB27A, SLC12A3, CXCR3, C1GALT1C1, RBBP8, E2F1, CTTN, MIR122, MPL, FGG, ARHGEF7, GJB1, RTEL1, DISC1, ZBTB16, NFYA, FBXO28, MTFMT, ABCA1, MYH9,
SREBF1, GCNT1, PLK2, XPC, TYMP, ERCC6, EXT1, NEIL3, HLA-DRB1, HSPG2, S100P, RGS5, GDF5, ARRB2, SPP1, KRT5, CASP8, TP73, STAT2, TMPRSS6, POU1F1, HLA-DMB, CA2, TGM2, SCN1B,
ERRFI1, ALPL, GGT1, IKBKB, RMRP, FANCC, DMPK, CCKBR, STAT5B, FKBP8, PML, APC, PPP1R1C, MAPK10, CTSC, H2AX, MYH2, NAT2, TFR2, CLOCK, KCNQ4, PIK3CB, CDK1, MTOR, APOA1,
GARS1, FTMT, TNF, DUSP4, ABCD3, ACE, SRC, PRPH2, RAB11FIP2, ZBTB4, IL13, CP, SYCP3, SOX10, NEK7, SPI1, PTH1R, KCNJ11, SLC2A1, KCNE1, ABCA3, CHMP2B, TGM3, SGK1, ACAT1,
REX1BD, HSPA1B, STAR, RASD2, PEX7, CYP21A2, HSPB8, BCL2, PTPRG, RHO, LIFR, TRIM11, ATP2B2, GMNN, SIRT1, VTN, CNR1, XRCC1, MMP14, DLG4, ITCH, SH2D1A, TNNT1, KRT18, UTF1,
CSTB, EGFR, NDUFS3, HSP90AA1, EIF2B2, SKP1, COL18A1, MYH7, AR, PRKCSH, RACGAP1, RANBP1, NPC2, DNM1L, HMBS, PDK3, PRKACA, CD5, SHC1, VHL, PDGFRA, MEN1, FUS, FASLG, IGFBP5,
SLC17A5, DUT, MSTN, PKN2, COPS5, ADRB3, PARP1, IL6, CYP1A2, MPO, GP1BA, BNIP3, RANBP9, BCL2L1, CILK1, CD83, PHLPP1, SAR1A, PRIMA1, ABCD1, KPNA4, EPHX1, FECH, PSMD2, NR2E3,
RUNX1, YWHAZ, MT-CO3, RYR2, SLC25A5, DCP1A, RAF1, PKD2, GLB1, ENPP1, OSTM1, UFL1, HNRNPK, NRP1, PAX6, PRKDC, PGRMC1, HCN4, HLCS, PROP1, TTBK2, ING4, MST1, RXFP4, ATXN3,
HCCS, PITX2, NOS1, EHF, MEFV, TRAF2, MMP20, MAOA, NLRP3, EGR1, NUP88, FABP2, GSTP1, VIM, FOS, CES1P1, CXCL8, CBX5, STAT1, KCNQ1, SCN1A, SMAD3, SELL, TICAM1, CLCN1,
GABRR1, DIAPH1, VWF, TSC22D1, LHX4, NLK, NSF, EHD1, DSPP, ORAI2, INHBA, PDE7A, THBS1, USP2, RAC1, SMARCA5, ZEB2, CPOX, PYCARD, MMP3, SKP2, ABO, CSF3, MMP8, GRN,
GSTM1, A4GALT, SLAMF1, NCOA3, CACNA1C, TXNRD2, YWHAE, NOTCH3, CLDN3, DDT, RET, POLG, CKAP4, NET1, PTGS2, ROCK1, TP53, SLC5A1, ENTPD2, EPM2A, PDZD2, OSBPL1A, DCXR, RUNX2, CDAN1,
NPC1, APAF1, GABRG2, NEK8, LCP2, F12, NSD2, HMOX1, MKI67, ERBB2, CDKN1B, MAP2K1, SERPINF1, IFNAR2, SLC9A1, CYBA, CCR5, RAD9A, GALC, POP7, IL2, NR1I2, PHF8, BIK, MAPK3,
SOD2, AK4, MCCC2, LIG1, MTR, HSPA5, CREBBP, FUT4, GAPDH, CRYAA, ELAVL1, UCP2, INS, GHRHR, SLC46A1, TRPC7, DDX20, IDH1, HBB, TRPC6, PRNP, GJB3, PXN, AHRR, TXN,
GFM1, GRM3, CAT, CCND1, CRMP1, DHX16, COMP, SLC12A6, EPHA2, IDUA, EXT3, E2F3, PPARGC1A, STMN1, MT-ND5, MEF2C, CYP11B1, LIG4, PIGA, FGF2, C3AR1, ITPA, GSK3B, SCRIB, WTIP,
TPI1, MST1R, ARNT2, SLC25A15, GFAP, RAD51AP1, ARF1, CHAT, ATPAF2, SSB, POT1, INPP5E, GBF1, EIF6, CDK9, CCN1, TPX2, ERH, GLRA2, NOTCH2, CDK4, ARR3, TEK, ATP7B, RECQL4,
PTH, ERAP1, DYSF, NTRK3, NFATC1, LDLRAP1, CLN6, VRK1, CD209, NKX2-1, PDSS1, MC4R, VKORC1, NR4A2, TPT1, ADRB2, TRPM7, CLN5, ELF4, TH, VAPB, NR3C2, NTRK1, NOS2, ITM2B,
APBA1, CLRN1, UBB, UCP3, AMELX, GPIHBP1, TSPAN12, MIF, EPAS1, CYP4F2, SSTR2, LGR4, SUMO1, GALNS, CASP3, PRKAA2, BLM, CLCN7, MTHFR, APEX1, F7, UGT1A1, DBH, H3-3A, CHRNB2,
OS9, RUNX1T1, SRP14, FBXO11, FTL, ATP2A2, CACYBP, HES6, LCAT, KCNJ10, NCSTN, DBT, PHACTR4, CLDN10, GSTT1, CYTH2, PPP2CA, HABP2, GDAP1, CYP1B1, FOXO1, RABAC1, PTK2, UBE3C, CTSS,
GLA, EIF2B1, AIM2, TBK1, BMAL1, TOR2A, PRKAA1, ERN1, IFNAR1, SPINK1, RAN, ERCC2, GSN, IL23A, NHEJ1, HNF1A, CD40, PSEN1, TGFB1, KLF10, NRAS, RAB3D, EIF4E2, HSPA4, ROR2,
GNA11, MLH1, PPIA, CELA1, APOBEC3G, EGF, CYP3A4, MGMT, MT-TL1, RHOD, ALPK1, BCL2L12, PDGFRB, MMUT, SETX, TFPI2, ADIPOQ, IFNA21, B3GLCT, SLC24A2, ALOX5, DSG2, ARSA, AQP2, RTN1,
SMN2, CYP2C9, FRMD7, WNK4, FXN, SFTPC, TOPBP1, ATP8B1, PI4K2A, JUN, F5, IDH2, TRH, CYP2E1, MMP2, NAA10, ITGB2, SLC19A2, EIF2AK3, IFT88, DUOX2, SLC25A13, PLK1, DSC2, HOXD13,
RAB6A, SLC4A4, MPZ, LGI1, GHRL, NEK9, REST, CFHR5, MECOM, RCHY1, NME1, ACHE, PTK6, RANGAP1, ATP13A2, PTPN11, HIP1R, CAPN3, NPEPPS, SLC26A4, KIRREL1, MSX2, TNNI3, DUSP11, TOP2A,
ATXN7, POSTN, IKBKE, LMNA, CTSH, NPM1, TIMP2, THRA, CD40LG, TRPC3, TWIST1, NUP62, COL4A3, TGFBI, HSD11B1, SCNN1A, GPHA2, FGFR2, UBE2I, MSH2, HDAC8, SPATA13, DOCK1, EFNB1, VDR,
AKT3, ALOX15, PROC, PAK1, TGFBR2, SOCS1, DDX5, DCX, LDLR, PDGFB, GATA5, PIK3CG, LPL, GUCY2D, ELANE, HDAC1, C1QTNF5, POMGNT1, SOCS3, INPP5D, BCAR1, TRPM6, BSCL2, CRTC1, SLC35C1,
SUN1, TPMT, P2RX1, UPF3B, OPTN, F13A1, MIR155, ABCG2, TCF3, CHUK, DLX3, TNFRSF11A, AHCY, MTRR, P2RY2, POU4F3, EDEM1, WNT3A, CBL, SETMAR, CSF1R, SIRT6, DHPS, TLR3, GUCY1B1,
LRP6, TERF2, NPPA, SYNGAP1, LIPA, RASSF1, RPE65, BSND, FGF9, BRAF, IFNG, AKT2, YAP1, RARA, GNAS, GRM1, AQP8, PLD2, RHAG, PSENEN, HAX1, MLF1, KIF23, BRIP1, SERPING1,
WWOX, PPP1CC, DCLRE1C, FOXP2, ADAMTS13, MC3R, HIF1A, TCF7L2, ZDHHC17, TPM1, SRSF3, ELP1, CHEK2, STAT3, TBX20, TACSTD2, YBX3, TGFA, GRIA3, EP300, GLI1, BCR, STUB1, SPRY2, INSR,
RNF19A, ANTXR2, CNR2, CETP, TYK2, HELB, CCNF, RAB11A, SNRPE, PRMT5, CASP6, SKI, ESR1, HLA-A, IL6ST, NRXN1, ORAI3, FGF23, RMND1, UBXN6, ITGB4, EPS15, F2, NFKB2, SMARCA2,
CFTR, KCND3, BBS2, WT1, F9, TF, ALDH2, CLDN4, FTO, GSTO2, MT-ATP6, CLDN2, ABCD2, BRF1, CENPE, CRYGS, SP1, SNAP23, SUOX, CTDSP1, KARS1, HADH, EXT2, HIPK2, ATM,
BCHE, IAPP, AURKA, IL9R, PEX19, TPP1, MYPN, P4HB, ZFP36L2, PSEN2, BECN1, CLN3, RPP25, OCLN, LRP5, TRAF3IP2, BRCA2, MUTYH, CDKL5, CTSD, WRN, SLC25A4, FSHR, COL2A1, HDGF,
CTLA4, OPHN1, RELA, XRCC4, RHEBP1, S100A6, PRPH, EOMES, SNF8, CTSZ, PRKCA, CPB2, STK11, ALK, MBNL1, AFP, DYNC2I2, HNRNPF, TAFAZZIN, HCLS1, YWHAQ, RGS4, GBA3, MT3, KISS1R,
ACADM, AGTR1, F10, SRY, PNPLA3, TP53AIP1, KCNQ3, SLC5A2, CYP3A5, HSPD1, CYP17A1, RPS3, GABRA2, WWP1, MCCC1, OPA3, MIR10A, LBR, IL2RB, ESR2, GCGR, SYN1, USH2A, SLC4A11, MUS81,
EIF3B, KIF5B, CD81, PTPN1, KLF17, TBCB, STIM1, CCL2, JPH2, PHGDH, DAB2IP, CCDC26, EGR2, MYBL2, NOX4, TM7SF2, PPARGC1B, SLC29A4, EPS8, MANF, DCC, HNF4A, IL17A, PCNA, SFRP4,
ALDH1A1, TBXA2R, FABP1, IGF1, SCN5A, PBK, BDNF, PABPN1, AVPR2, SMARCA4, CACNA1A, ID1, PKP2, CSTF2T, LEPR, PIK3R1, CSTF3, SET, HSP90AB1, C9orf72, MDM4, AATF, SDS, DUSP6, ANXA2,
CDK2, DDX39B, SH2B3, NQO1, SPTLC1, STK33, CYP19A1, PDZD8, GNRHR, P2RX7, VCL, DES, BSN, NOS3, MAP3K14, ACTN4, CRLF2, MID1, ELOVL4, HNF1B, SPPL2B, RNU4-1, NRL, B2M, GLRA1,
MIR27A, RYR1, SPTBN1, PRUNE1, PIP4K2A, PLAAT3, TMEM67, RGS2, GHR, BDKRB2, LCK, SMC1A, TRIM13, FGF4, DSG1, NOTCH1, ADAMTS1, KCNK5, FOXM1, CYP27B1, XIAP, PTP4A3, NFKB1, ANAPC7, IRF5,
EIF2B5, GATA4, SLC40A1, HSPB1, STIP1, TRPV4, CASR, GJB2, NEIL1, DNAJB11, HSF1, GLP1R, DDX39A, DNAJB1P1, HDAC7, BCAP31, SLC10A2, SPAST, PPID, CYLD, MIR128-2, ACADS, ANTXR1, TLR4, EZH2,
LGALS7, TP63, TPSAB1, LPAR5, MYOC, TACR3, GNPTAB, IL24, PRKN, INVS, SERPINC1, HACE1, PTPRC, CTNNB1, RFC1, OPRM1, POLB, ANKH, SLC1A3, TTK, GJA5, ABL1, PPIB, NRDC, FUT3,
PRPF3, PDSS2, SMAD4, HRAS, PINK1, CRYGD, NOD2, GFI1, TP53BP2, BIRC5, EDN1, TERF1, CRELD2, SMARCB1, RS1, TERT, APOB, RAD21, NPHS2, FBXO4, MPV17, P2RY12, SLC18A2, ADSL, WAS,
STAT4, FOXE1, PAK4, CD59, MARCHF5, JAK2, ARHGEF10, GNAI1, SPTBN2, TNFSF10, GATA2, VPS4B, MDK, VIPR2, RTN4, SCN4A, BLMH, GBP1, ERG, DNAJB2, HSPA4L, MIP, HAMP, KDM8, GLS2,
GPSM1, TMEM70, GJB6, GYPA, GJA1, SYVN1, MIR223, CHEK1, FMO3, L2HGDH, SHOX, PROS1, RAD54L, UCHL1, OCA2, HMGA2, MECP2, CR1, NMI, DHCR24, COL10A1, HGSNAT, CYP2A13, SNCAIP, DRD1,
CDH2, EPB41, MAPK14, ATF6, CFH, MTMR3, IREB2, MIF4GD, S100A2, ORAI1, MDM2, PFN1, DAXX, RFFL, CASP8AP2, PARK7, KCNC3, PRSS1, RGS3, GPHB5, ESPL1, EXO1, SLC4A3, STAM, SLC12A4,
NUDT2, UGT1A6, HNRNPA1, ANXA6, AIRE, KCNQ2, FBN1, ERBB4, IDS, TOR1AIP2, BANF1, LAT, DDB2, HLA-B, GJC2, CSNK2A1, VEGFB, LDB1, FLNA, LGALS2, CRYAB, BHMT, GH1, TLR2, CCR1,
BRCA1, ERBB3, TPO, SLC1A2, PLN, ACVR1, IFNGR1, AMPD1, PYGM, SMO, PSMB5, NOX5, VPS54, PCCA, HEPACAM, AMER1, DHCR7, PLA2G2A, TTR, FTH1, ERBIN, PDX1, CCNT1, KLF5, GCK,
POLD2, HSPB2, NBN, STK3, NDUFA2, EIF4B, RAB4A, KIF2A, GUCA1A, CRYBA1, TMEM43, CANX, ATN1, PITX3, DCT, TOP1, SCARB1, SEL1L, ABCB4, FGFRL1, DRD2, AGO2, OTX2, CBS, CREB1,
GPX4, PALB2, KCNJ5, ASL, CHRNE, G6PD, BAX, ADRB1, FKBP1A, PCSK9, TPH2, ITGA2, MYC, SELE, LGALS3, AKR1B10, CCL7, TLN1, ACVRL1, NR3C1, HFE, MC1R, PSMC3IP, RAD51, EIF4G1,
MUC1, CALD1, CSF2, POLE, CYP24A1, PTGES3, SNCA, DNASE1, ADGRG1, MFN2, TET2, GATA1, CXCR2, SHANK2, ANXA4, AKT1, NFKBIA, CEBPA, PVALB, NHLRC1, COL4A5, CAV1, KIF2C, IL4R, PROKR2,
CD36, SGO1, CD99, SERPINH1, JAG1, PCK2, NEDD4L, BTK, AIFM1, CYP2C19, OTC, VCP, TUFM, SFRP5, ATXN2, MTNR1A, IMPDH1, LAMP2, MIR195, FXYD2, DICER1, NDUFB9, PPARG, UBQLN2, TUBB,
DCTN1, PTS, PTHLH, EML4, TNK2, TFG, PGR, ADRA1A, MET, FLNC, CDK6, PHOX2B, HMGCL, APOBEC3F, GJA8, CEBPE, SHOC2, IFNA2, HSF4, PTTG1IP, STAT6, GNPNAT1, TSHR, GLI2, FADD,
MYBPC3, ITGB1, F3, MRC2, IL22, REV1, ATP6V1B1, F8, CDC42, ID4, SIX3, DUOXA2, LSM4, SATB2, CDH1, NCOA2, OPN1SW, ATP1A2, XPO1, CTNNA1, MBP, ANGPT2, MYO10, NGFR, GJA3,
TIMP3, APOE, SOS1, SMAD2, RRM2, SLC25A6, FOXL2, CXCL1, DNAJC5, PRKAG2, ATRNL1, UGT1A9, DIABLO, SCN2A, CDK5, SCNN1G, NTRK2, MME, HTT, GBA2, SERPINA1, PPM1B, SLC25A19, TIMP1, IFITM5,
SRD5A1, CRYGC, MMAB, PPT1, BCL2L11, NFIA, CD63, KCNIP2, THAP1, ATRX, RB1, PRKCG, F2RL2, PTEN, RHOA, POR, LYZ, CST3, SCN9A, PAX9, KCNH2, OGG1, KRAS, AGXT, GDF11,
FAS, HEXIM1, RGS16, SLC38A4, C5AR1, BBS1, HSP90B1, SIRPA, AAAS, ATXN1, CYP1A1, KRT14, NEBL, CNGB1, DNMT1, IGFBP1, PRKAR2A, NDEL1, TOR1A, NRG1, SFTPA2, PIK3CA, CXCR4, KIT, RAC2,
COCH, ARHGEF6, CALB1, TBP, KCNJ13, ETFA, NLGN3, CUL1, SGCE, NT5C3A, IL10, NPHS1, ADAM17, ZFP36, CCN6, FOXP3, OPA1, EIF4EBP1, TREX1, KCND2, RPA1, DUSP26, EZR, RPS6KB1, DMD,
SDHC, NLGN2, TRAF1, SLC5A5, MRE11, SLC12A5, HSPA8, CTNS, MAD1L1, CHRNA6, IL11, TWIST2, F2R
